GOBP_TRANSFORMING_GROWTH_FACTOR_BETA1_PRODUCTION
Homo sapiens, MSigDB 2026.2.Hs, GO biological process

transforming growth factor beta1 production

Exact source: GO:0032905

Members (16):
ATP6AP2, CHI3L1, COL3A1, FOSL2, FURIN, GATA6, IL13, IL13RA2, JUN, LAPTM4B, LUM, SERPINB7, THBS1, TMEM219, TSKU, TYROBP
